autosomal dominant intellectual developmental disorder 26
Danio rerio, Alliance of Genome Resources disease annotations

An autosomal dominant intellectual developmental disorder that has material basis in an autosomal dominant mutation of the AUTS2 gene on chromosome 7q11.22.

Identifier: DOID:0070056
Synonyms: autosomal dominant mental retardation 26; autosomal dominant non-syndromic intellectual disability 26; MRD26
Parent terms: is a autosomal dominant intellectual developmental disorder
Evidence codes: IEA electronic annotation

Associated genes (2):
- auts2a (activator of transcription and developmental regulator AUTS2 a): implicated via orthology, IEA based on AUTS2 (Hsa), Auts2 (Mmu)
- auts2b (activator of transcription and developmental regulator AUTS2 b): implicated via orthology, IEA based on AUTS2 (Hsa), Auts2 (Mmu)
